# resistance to chemicals: increased (acetate)

Organism: Candida albicans SC5314
Source: Candida Genome Database phenotype annotations

Genes whose perturbation gives this phenotype (1):
- CAALFM_C208100WA (uncharacterized protein): null, homozygous diploid, classical genetics PMID:27121326

Parent terms: is a resistance to chemicals: increased
